# ZNF641 (zinc finger protein 641)

Organism: Homo sapiens
Source: ChEA3 tissue library, innate immunity
Content: genes co-expressed with the factor in samples of this tissue

Co-expressed genes (300):
MPPE1, SERINC4, RPL23AP46, RP11-472I20.5, XXBAC-B562F10.11, ZNF763, TAS2R31, XCR1, ZSCAN9, OR6K1P, C11orf16, HSPE1P11, CLEC1A, GTF2IP23, TRBV8-2, TAS2R40, AC018442.1, BNIP3P10, RP11-627K11.3, ERICH5, OR11J5P, CTD-2272D18.2, AF121897.4, RP11-556O9.4, RP11-613H2.1,
DNAJC19P4, AC007327.6, UBE2V2P2, COX5BP8, ZNF652P1, YWHAEP3, RP11-928F19.3, CHAT, RP5-827A12.2, MS4A8, ERVV-2, RP11-32P22.1, AC125238.3, OR1N2, RP11-169K19.1, KRT18P40, RARRES2P10, RP11-454L9.2, LL22NC03-84E4.13, RP11-98H4.4, RP11-810H18.1, RP11-120I21.3, AC006499.3, RP11-813P10.1, KCNJ18,
RP11-90P5.1, CARD18, RANP8, FBXO27, RIMKLBP2, ART2P, RPS21P1, RP11-294C11.10, GABRB1, CENPVL1, RP11-141O19.1, RPL12P11, PPP1R12BP1, STX8P1, CTC-329H14.1, RP11-57C19.6, RP11-471L13.3, PPY, CT476828.11, CT476828.22, SRP68P2, RAD51AP1P1, RP11-104G3.2, RPL13P4, THEMIS3P,
GAPDHP39, RP11-819M15.1, LAMTOR5P1, KRT8P26, RP13-638C3.6, UBE2V1P1, RBL2, DDX6P2, ZNF611, NUTM2HP, RP11-324J13.3, NHLRC1, KRT8P44, RP11-729L2.2, TLR6, TRGJP1, RBP5, PDZK1P1, SUOX, CYCSP42, SPOPL, RP1-228P16.7, CTD-2345M20.2, PTTG2, OR10AE1P,
DOCK9, CUBNP3, ZNF676, SNX19P2, BTF3P13, MTCYBP3, CTB-31N19.2, RP11-368M16.3, MAP2K1P1, BOLL, GS1-257G1.1, CTD-2244C20.1, EIF3L, RP11-466C23.5, MRPL37P1, SPDYE8, ITGA2B, AC004158.1, C10orf105, SNX30, DELE1, LHX6, MAML3, KCNK6, NUTM2G,
RP11-798K23.5, PAK1, TBC1D29P, CFAP20DC, HMGN2P11, RHOT1, CRIP3, CARD8, DUX4L27, PSMD8P1, MTND4LP1, LRIG2, ZNF652, DIS3L2, ZNF439, GUCA1B, TPM3P6, RP1-149A16.16, ZNF839, KATNIP, OCLN, FAM197Y7, PAQR8, POLR2J2, DNASE1L3,
RP11-335G20.7, RP11-244H3.4, MAGEB10, ERCC5, C7, RNF125, ZNF366, RP11-332L8.1, HMGB1P39, ZNF780A, RP11-79L9.2, CTD-2021A8.2, ARPIN, SMG1P6, RPL23AP55, DISC1, ZFP82, TK2, TAB1, RPL5P17, TMEM92, ZNF252P, ENO4, OTULINL, PFN1P4,
GRAMD2A, ZNF609, GAPVD1, ADCY7, LRRC19, JADE1, DUX4L31, GPER1, ACTG1P14, TRIM32, TENT5B, DCAF13P3, ZNF14, CLEC9A, PARVG, RP11-458D21.5, OR8B2, EGFEM1P, DUX4L45, RP11-325L12.3, CELP, DOCK2, SPMAP2, ELMO1, TRPV1,
PABPC1L2A, PREX1, FLT3, APAF1, NAGS, TBC1D14, FDXACB1, FOXN3, FDPSP8, ZNF862, CTD-2021A8.3, GNAQ, MAP3K2, HYDIN2, SNX29, FOXJ2, CIITA, NAIP, PPM1F, RGPD3, TRIM15, CTD-2651B20.4, RP11-1023L17.2, GAGE1, ANKHD1,
SIM1, CAMK2G, TRGV4, RP11-648O15.1, CCDC74A, AKR1B10, ZNF700, NALCN, PTPRC, DNAJC16, CLEC18A, PHC1P1, SNX19, SMC1B, ZNF34, TGFBR2, ZNF106, FDPSP7, TTC21B, C8orf44-SGK3, FOXRED2, ARHGEF6, TAMM41, CBL, AGO4,
ZNF785, ZBTB37, PLA2G4D, CNTN6, VPS45, GCSAM, RP11-475E11.9, ZNF555, SLC46A3, SAMHD1, MKS1, RP5-867C24.1, CHN2, ABHD18, GALNT15, CCNY, MRI1, RP11-597G23.1, MARF1, IFNGR1, EIF2AK4, RP11-329A14.1, GALNT7, TRGV9, ATP10D,
ELK4, TMEM94, NEK9, NEK4, C4BPA, CLPS, APPL2, AL353662.1, C11orf21, ZNF33B, STX16-NPEPL1, NSD1, NIPAL3, LRIT3, PELI2, TMEM239, ZSCAN12, RGS18, ALAD, FAR1, NYAP2, ZNF969P, CSGALNACT1, FITM2, FER1L5
